retinitis pigmentosa 50
Rattus norvegicus, Rat Genome Database disease ontology annotations

A retinitis pigmentosa that has material basis in mutation in the BEST1 gene on chromosome 11q13.

Identifier: DOID:0110396
Synonyms: RP50
Parent terms: is a autosomal recessive disease; is a retinitis pigmentosa
Evidence codes: ISO sequence orthology

Genes annotated directly (1):
- Best1 (bestrophin 1): ISO from OMIM; ISO from ClinVar PMID:10798642
